# liver left lobe

Organism: Mus musculus
Source: Alliance of Genome Resources curated wild-type expression
Aspect: anatomical structure

Genes expressed here (135):
- 2810459M11Rik (RIKEN cDNA 2810459M11 gene): (TS23, RNA in situ) PMID:21267068
- Acp5 (acid phosphatase 5, tartrate resistant): (TS23, RNA in situ) PMID:21267068
- Add2 (adducin 2): (TS23, RNA in situ) PMID:21267068
- Adgrg1 (adhesion G protein-coupled receptor G1): (TS23, RNA in situ) PMID:21267068
- Adi1 (acireductone dioxygenase 1): (TS23, RNA in situ) PMID:21267068
- Akr1c6 (aldo-keto reductase family 1, member C6): (TS23, RNA in situ) PMID:21267068
- Alox12 (arachidonate 12-lipoxygenase): (TS23, RNA in situ) PMID:21267068
- Alox5ap (arachidonate 5-lipoxygenase activating protein): (TS23, RNA in situ) PMID:21267068
- Ambp (alpha 1 microglobulin/bikunin precursor): (TS23, RNA in situ) PMID:21267068
- Amfr (autocrine motility factor receptor): (TS23, RNA in situ) PMID:21267068
- Anpep (alanyl aminopeptidase, membrane): (TS23, RNA in situ) PMID:21267068
- Apoe (apolipoprotein E): (TS23, RNA in situ) PMID:21267068
- Apoo (apolipoprotein O): (TS23, RNA in situ) PMID:21267068
- Arl11 (ADP-ribosylation factor-like 11): (TS23, RNA in situ) PMID:21267068
- Art4 (ADP-ribosyltransferase 4): (TS23, RNA in situ) PMID:21267068
- Bhmt2 (betaine-homocysteine methyltransferase 2): (TS23, RNA in situ) PMID:21267068
- Btk (Bruton agammaglobulinemia tyrosine kinase): (TS23, RNA in situ) PMID:21267068
- C1qtnf12 (C1q and tumor necrosis factor related 12): (TS23, RNA in situ) PMID:21267068
- Cacybp (calcyclin binding protein): (TS23, RNA in situ) PMID:21267068
- Cd200r1 (CD200 receptor 1): (TS23, RNA in situ) PMID:21267068
- Cd47 (CD47 antigen (Rh-related antigen, integrin-associated signal transducer)): (TS23, RNA in situ) PMID:21267068
- Cdca3 (cell division cycle associated 3): (TS23, RNA in situ) PMID:21267068
- Cdkn2d (cyclin dependent kinase inhibitor 2D): (TS23, RNA in situ) PMID:21267068
- Cdr2 (cerebellar degeneration-related 2): (TS23, RNA in situ) PMID:21267068
- Ces1d (carboxylesterase 1D): (TS23, RNA in situ) PMID:21267068
- Ces2g (carboxylesterase 2G): (TS23, RNA in situ) PMID:21267068
- Cfp (complement factor properdin): (TS23, RNA in situ) PMID:21267068
- Clec12a (C-type lectin domain family 12, member a): (TS23, RNA in situ) PMID:21267068
- Clp1 (CLP1, cleavage and polyadenylation factor I subunit): (TS23, RNA in situ) PMID:21267068
- Copb2 (COPI coat complex subunit beta 2): (TS23, RNA in situ) PMID:21267068
- Cxcl5 (C-X-C motif chemokine ligand 5): (TS23, RNA in situ) PMID:21267068
- Cyp2d13 (cytochrome P450, family 2, subfamily d, polypeptide 13): (TS23, RNA in situ) PMID:21267068
- Dapp1 (dual adaptor for phosphotyrosine and 3-phosphoinositides 1): (TS23, RNA in situ) PMID:21267068
- Dennd4a (DENN domain containing 4A): (TS23, RNA in situ) PMID:21267068
- Dgat2 (diacylglycerol O-acyltransferase 2): (TS23, RNA in situ) PMID:21267068
- Dnajc12 (DnaJ heat shock protein family (Hsp40) member C12): (TS23, RNA in situ) PMID:21267068
- Dnajc22 (DnaJ heat shock protein family (Hsp40) member C22): (TS23, RNA in situ) PMID:21267068
- Elovl2 (ELOVL fatty acid elongase 2): (TS23, RNA in situ) PMID:21267068
- Epb42 (erythrocyte membrane protein band 4.2): (TS23, RNA in situ) PMID:21267068
- F11 (coagulation factor XI): (TS23, RNA in situ) PMID:21267068
- F13b (coagulation factor XIII, beta subunit): (TS23, RNA in situ) PMID:21267068
- F2rl2 (coagulation factor II thrombin receptor like 2): (TS23, RNA in situ) PMID:21267068
- F2rl3 (F2R like thrombin or trypsin receptor 3): (TS23, RNA in situ) PMID:21267068
- F5 (coagulation factor V): (TS23, RNA in situ) PMID:21267068
- Fam180a (family with sequence similarity 180, member A): (TS23, RNA in situ) PMID:21267068
- Fggy (FGGY carbohydrate kinase domain containing): (TS23, RNA in situ) PMID:21267068
- Fkbp11 (FK506 binding protein 11): (TS23, RNA in situ) PMID:21267068
- Frrs1 (ferric-chelate reductase 1): (TS23, RNA in situ) PMID:21267068
- Gcat (glycine C-acetyltransferase (2-amino-3-ketobutyrate-coenzyme A ligase)): (TS23, RNA in situ) PMID:21267068
- Gckr (glucokinase regulatory protein): (TS23, RNA in situ) PMID:21267068
- Gclm (glutamate-cysteine ligase, modifier subunit): (TS23, RNA in situ) PMID:21267068
- Gdap2 (ganglioside-induced differentiation-associated-protein 2): (TS23, RNA in situ) PMID:21267068
- Ghitm (growth hormone inducible transmembrane protein): (TS23, RNA in situ) PMID:21267068
- Gnl3 (guanine nucleotide binding protein nucleolar 3): (TS23, RNA in situ) PMID:21267068
- Gpam (glycerol-3-phosphate acyltransferase, mitochondrial): (TS23, RNA in situ) PMID:21267068
- Gpd1 (glycerol-3-phosphate dehydrogenase 1 (soluble)): (TS23, RNA in situ) PMID:21267068
- Gphr (golgi pH regulator): (TS23, RNA in situ) PMID:21267068
- Gtf2e2 (general transcription factor II E, polypeptide 2 (beta subunit)): (TS23, RNA in situ) PMID:21267068
- Hemgn (hemogen): (TS23, RNA in situ) PMID:21267068
- Hgd (homogentisate 1, 2-dioxygenase): (TS23, RNA in situ) PMID:21267068
- Hgfac (hepatocyte growth factor activator): (TS23, RNA in situ) PMID:21267068
- Hpd (4-hydroxyphenylpyruvic acid dioxygenase): (TS23, RNA in situ) PMID:21267068
- Hpx (hemopexin): (TS23, RNA in situ) PMID:21267068
- Hspa4l (heat shock protein 4 like): (TS23, RNA in situ) PMID:21267068
- Ifi47 (interferon gamma inducible protein 47): (TS23, RNA in situ) PMID:21267068
- Ifnar2 (interferon (alpha and beta) receptor 2): (TS23, RNA in situ) PMID:21267068
- Igfbp1 (insulin-like growth factor binding protein 1): (TS23, RNA in situ) PMID:21267068
- Isca1 (iron-sulfur cluster assembly 1): (TS23, RNA in situ) PMID:21267068
- Itih1 (inter-alpha trypsin inhibitor, heavy chain 1): (TS23, RNA in situ) PMID:21267068
- Kcnj5 (potassium inwardly-rectifying channel, subfamily J, member 5): (TS23, RNA in situ) PMID:21267068
- Kcnk6 (potassium inwardly-rectifying channel, subfamily K, member 6): (TS23, RNA in situ) PMID:21267068
- Klkb1 (kallikrein B, plasma 1): (TS23, RNA in situ) PMID:21267068
- Lbp (lipopolysaccharide binding protein): (TS23, RNA in situ) PMID:21267068
- Ltf (lactotransferrin): (TS23, RNA in situ) PMID:21267068
- Maob (monoamine oxidase B): (TS23, RNA in situ) PMID:21267068
- Melk (maternal embryonic leucine zipper kinase): (TS23, RNA in situ) PMID:21267068
- Mrto4 (mRNA turnover 4, ribosome maturation factor): (TS23, RNA in situ) PMID:21267068
- Mt2 (metallothionein 2): (TS23, RNA in situ) PMID:21267068
- Mthfd1 (methylenetetrahydrofolate dehydrogenase (NADP+ dependent), methenyltetrahydrofolate cyclohydrolase, formyltetrahydrofolate synthase): (TS23, RNA in situ) PMID:21267068
- Ndufaf4 (NADH:ubiquinone oxidoreductase complex assembly factor 4): (TS23, RNA in situ) PMID:21267068
- Ninl (ninein-like): (TS23, RNA in situ) PMID:21267068
- Nmnat3 (nicotinamide nucleotide adenylyltransferase 3): (TS23, RNA in situ) PMID:21267068
- Nt5c3 (5'-nucleotidase, cytosolic III): (TS23, RNA in situ) PMID:21267068
- Nudt19 (nudix hydrolase 19): (TS23, RNA in situ) PMID:21267068
- Orc6 (origin recognition complex, subunit 6): (TS23, RNA in situ) PMID:21267068
- Paqr9 (progestin and adipoQ receptor family member IX): (TS23, RNA in situ) PMID:21267068
- Parvb (parvin, beta): (TS23, RNA in situ) PMID:21267068
- Phyh (phytanoyl-CoA hydroxylase): (TS23, RNA in situ) PMID:21267068
- Pigq (phosphatidylinositol glycan anchor biosynthesis, class Q): (TS23, RNA in situ) PMID:21267068
- Plac8 (placenta-specific 8): (TS23, RNA in situ) PMID:21267068
- Pnp (purine-nucleoside phosphorylase): (TS23, RNA in situ) PMID:21267068
- Prim2 (DNA primase, p58 subunit): (TS23, RNA in situ) PMID:21267068
- Psmc4 (proteasome (prosome, macropain) 26S subunit, ATPase, 4): (TS23, RNA in situ) PMID:21267068
- Psph (phosphoserine phosphatase): (TS23, RNA in situ) PMID:21267068
- Pter (phosphotriesterase related): (TS23, RNA in situ) PMID:21267068
- Ptgs1 (prostaglandin-endoperoxide synthase 1): (TS23, RNA in situ) PMID:21267068
- Rasa3 (RAS p21 protein activator 3): (TS23, RNA in situ) PMID:21267068
- Rassf6 (Ras association (RalGDS/AF-6) domain family member 6): (TS23, RNA in situ) PMID:21267068
- Rcc2 (regulator of chromosome condensation 2): (TS23, RNA in situ) PMID:21267068
- Rcl1 (RNA terminal phosphate cyclase-like 1): (TS23, RNA in situ) PMID:21267068
- Rgcc (regulator of cell cycle): (TS23, RNA in situ) PMID:21267068
- Rlig1 (RNA 5'-phosphate and 3'-OH ligase 1): (TS23, RNA in situ) PMID:21267068
- Rpl8 (ribosomal protein L8): (TS23, RNA in situ) PMID:21267068
- Samd14 (sterile alpha motif domain containing 14): (TS23, RNA in situ) PMID:21267068
- Sema4g (sema domain, immunoglobulin domain (Ig), transmembrane domain (TM) and short cytoplasmic domain, (semaphorin) 4G): (TS23, RNA in situ) PMID:21267068
- Serinc3 (serine incorporator 3): (TS23, RNA in situ) PMID:21267068
- Serpina1a (serine (or cysteine) peptidase inhibitor, clade A, member 1A): (TS23, RNA in situ) PMID:21267068
- Serpina1b (serine (or cysteine) preptidase inhibitor, clade A, member 1B): (TS23, RNA in situ) PMID:21267068
- Serpina1e (serine (or cysteine) peptidase inhibitor, clade A, member 1E): (TS23, RNA in situ) PMID:21267068
- Slc1a5 (solute carrier family 1 (neutral amino acid transporter), member 5): (TS23, RNA in situ) PMID:21267068
- Slc25a1 (solute carrier family 25 (mitochondrial carrier, citrate transporter), member 1): (TS23, RNA in situ) PMID:21267068
- Slc2a2 (solute carrier family 2 (facilitated glucose transporter), member 2): (TS23, RNA in situ) PMID:21267068
- Slc41a3 (solute carrier family 41, member 3): (TS23, RNA in situ) PMID:21267068
- Slc6a13 (solute carrier family 6 (neurotransmitter transporter, GABA), member 13): (TS23, RNA in situ) PMID:21267068
- Slc6a9 (solute carrier family 6 (neurotransmitter transporter, glycine), member 9): (TS23, RNA in situ) PMID:21267068
- Slpi (secretory leukocyte peptidase inhibitor): (TS23, RNA in situ) PMID:21267068
- Smim3 (small integral membrane protein 3): (TS23, RNA in situ) PMID:21267068
- Spdl1 (spindle apparatus coiled-coil protein 1): (TS23, RNA in situ) PMID:21267068
- Spta1 (spectrin alpha, erythrocytic 1): (TS23, RNA in situ) PMID:21267068
- Steap3 (STEAP family member 3): (TS23, RNA in situ) PMID:21267068
- Stom (stomatin): (TS23, RNA in situ) PMID:21267068
- Stxbp2 (syntaxin binding protein 2): (TS23, RNA in situ) PMID:21267068
- Tal1 (T cell acute lymphocytic leukemia 1): (TS23, RNA in situ) PMID:21267068
- Tars1 (threonyl-tRNA synthetase 1): (TS23, RNA in situ) PMID:21267068
- Tex2 (testis expressed gene 2): (TS23, RNA in situ) PMID:21267068
- Tfrc (transferrin receptor): (TS23, RNA in situ) PMID:21267068
- Timd2 (T cell immunoglobulin and mucin domain containing 2): (TS23, RNA in situ) PMID:21267068
- Tm9sf2 (transmembrane 9 superfamily member 2): (TS23, RNA in situ) PMID:21267068
- Trpc6 (transient receptor potential cation channel, subfamily C, member 6): (TS23, RNA in situ) PMID:21267068
- Txnrd2 (thioredoxin reductase 2): (TS23, RNA in situ) PMID:21267068
- U2af2 (U2 small nuclear ribonucleoprotein auxiliary factor (U2AF) 2): (TS23, RNA in situ) PMID:21267068
- Ubac1 (ubiquitin associated domain containing 1): (TS23, RNA in situ) PMID:21267068
- Unc119 (unc-119 lipid binding chaperone): (TS23, RNA in situ) PMID:21267068
- Unkl (unkempt family like zinc finger): (TS23, RNA in situ) PMID:21267068
- Xrcc6 (X-ray repair cross complementing 6): (TS23, RNA in situ) PMID:21267068

Identifier: EMAPA:18307
Parent terms: part of liver lobe
